ZIC3 (Zic family zinc finger 3)
Homo sapiens, ChEA3 tissue library, hematopoietic

Content: genes co-expressed with the factor in samples of this tissue

Co-expressed genes (300):
NKX1-2, KRT16P1, MYL7, KRT16P3, NTS, KRT16P2, OR7E101P, SALL1, EVX1, DIO3, OR5H5P, SOX17, SLCO2A1, IRS4, ARHGAP40, CLDN6, LIN28A, PODXL, FTH1P2, SFRP2, FBN2, MAGEB17, PRTG, SHISA6, SP5,
GJA1, MATN3, RPRM, BAMBI, SP6, LHX1, SPRY4, ATP12A, BMP4, TBXT, APLNR, KRT8, HAND1, LRRN1, COL11A1, CRIPTO, GRP, TENM3, PITX2, NLGN4X, CER1, ITLN2, FTH1P15, FLRT3, GATA6,
NES, COL26A1, LYPD6, CNTNAP2, COL4A6, PEG10, CALCR, KRT18, LEFTY1, ACTC1, FREM2, RHOBTB3, CCKBR, CDX2, NAV2, ISM1, SYTL5, LIN28B, RP11-359E7.3, GPR37, LEFTY2, TEAD2, HAS2, ALPK3, GSC,
GRID2, GATA4, TRABD2B, CST1, HAPLN1, KB-1269D1.8, SIPA1L2, BMP2, FBN3, COL5A2, TUBB2B, SLC7A8, ANO4, LRP4, GPRC5B, CST2, VANGL2, CACNA2D2, MYO3A, P3H2, CFC1, AFDN, IGF2BP1, SHISA3, PRSS35,
WLS, MSX2, CGNL1, EFS, EPPIN-WFDC6, GLI3, RP11-40A7.2, ANKRD1, SLC39A2, HCN4, FRAS1, CDH2, CFC1B, LRRK1, GSTA1, VSTM2B, ZIC2, KLHL4, RAB15, LOC102724560, LAMA1, EPB41L4B, FSCN1, EMX1, RCOR2,
DAG1, PRAMEF26, CYP26A1, RSPO2, PCDH10, GPC4, MAP1B, HSPB8, RP11-192C21.3, LHFPL4, ZNF705CP, NIPA2P4, CNN2P2, CTD-2537L20.1, MTCYBP6, TMEM82, DENND2B, RP11-737G21.1, RP11-613M5.1, RP5-961K14.1, RP5-903E17.2, AC018696.1, AC013410.2, SMIM10L2B, RP5-1155K23.4,
CST4, RBMS1P1, ADIG, EFNA5, RP11-861L17.2, C11orf91, TNC, GRM2, FZD7, DAZ3, PCDHA12, AP000457.2, FLT1, PWWP3B, OR9P1P, GRAMD4P5, MMP15, GRM3, RBM24, CAMSAP3, EEF1DP1, PRAMEF27, RP1-169I5.4, EOMES, RP4-761I2.5,
DAZ2, CYP11B2, SEPTIN10, TEAD1, ITGAV, DAB2IP, SMAD6, KRT8P36, SHMT1P1, AC034198.7, RP11-320N7.1, AC004022.7, AMOTL2, ATP2A1, PCDHA11, OR10G8, HEY2, PTPRG, DAZ1, ZNF208, ZDHHC4P1, PPP1R26P5, DMRTA2, DSP, FERMT2,
NUAK1, L1TD1, OR10A7, SOX9, PRR9, CBY3, ART5, MYOCD, RP11-758H6.1, ACE2, PRAMEF9, SLC2A3, RP11-44I10.5, NRK, BRD9P1, DCP1B, DEFB121, SLC22A24, GPRIN2, OR52M1, GRPEL2P1, FBXL7, RASSF10, AK4P5, DLG5,
CTD-2197M16.1, GSTA2, EIF4BP6, OR7E103P, SEMA6A, LYSMD4, PLAAT3, SQSTM1P1, OLFM2, GSTA12P, FGF10, PRIMA1, DAB1, NXPH2, PRAMEF25, GJA5, ALG1L7P, SERPINH1, EPHA2, MEGF11, DGKK, KRT8P37, ST6GALNAC5, KDR, RP11-331H2.4,
OR52A1, ADAMTS12, FBLN2, CDH11, SC5D, COL18A1, KITLG, COL4A1, ARHGEF16, GLRA4, SLC7A3, LRIG3, ABCD1P5, IMP3P1, IL17RD, SCD, RP11-15E1.6, KRTAP19-2, BMPER, FTLP13, FIGNL2, COL5A1, FLNC, PMP22, OR7E105P,
PALM3, ADORA1, NMS, LGR4, RP11-416K24.1, HHLA1, MCHR1, DISP3, RP5-901A4.4, VRTN, RSPO3, NAP1L1P1, CLDN34, EIF1P2, PIP5K1A, RP11-751L19.1, ENPP7P3, ZNF423, IGSF3, SGCG, PSKH2, TFAP2A, ADGRL2, FGF19, TUBB2A
